# aggresome assembly (GO:0070842)

Organism: Homo sapiens
Source: miEAA, GO Annotations indirect mature

microRNAs (119):
hsa-miR-106a-5p hsa-miR-106b-5p hsa-miR-1179 hsa-miR-124-3p hsa-miR-1303 hsa-miR-130a-3p hsa-miR-130b-3p hsa-miR-142-3p hsa-miR-143-3p hsa-miR-17-5p hsa-miR-181a-5p hsa-miR-183-5p hsa-miR-18a-3p hsa-miR-193b-5p hsa-miR-19a-3p hsa-miR-19b-3p hsa-miR-20a-5p hsa-miR-20b-5p hsa-miR-214-5p hsa-miR-22-3p hsa-miR-221-3p hsa-miR-24-3p hsa-miR-26b-5p hsa-miR-301a-3p hsa-miR-301b-3p
hsa-miR-30e-3p hsa-miR-3162-3p hsa-miR-3187-3p hsa-miR-331-3p hsa-miR-335-5p hsa-miR-34a-5p hsa-miR-3620-3p hsa-miR-3666 hsa-miR-3909 hsa-miR-4255 hsa-miR-4287 hsa-miR-4291 hsa-miR-4295 hsa-miR-4310 hsa-miR-4428 hsa-miR-4435 hsa-miR-4469 hsa-miR-451b hsa-miR-454-3p hsa-miR-4685-3p hsa-miR-4696 hsa-miR-4701-5p hsa-miR-4755-3p hsa-miR-483-5p hsa-miR-495-3p
hsa-miR-519a-3p hsa-miR-519b-3p hsa-miR-519c-3p hsa-miR-519d-3p hsa-miR-519d-5p hsa-miR-526b-3p hsa-miR-545-3p hsa-miR-548a-5p hsa-miR-548ab hsa-miR-548ad-5p hsa-miR-548ae-5p hsa-miR-548ak hsa-miR-548am-5p hsa-miR-548ap-5p hsa-miR-548aq-5p hsa-miR-548ar-5p hsa-miR-548as-5p hsa-miR-548au-5p hsa-miR-548ay-5p hsa-miR-548az-5p hsa-miR-548b-5p hsa-miR-548bb-5p hsa-miR-548c-5p hsa-miR-548d-5p hsa-miR-548h-5p
hsa-miR-548i hsa-miR-548j-5p hsa-miR-548m hsa-miR-548n hsa-miR-548o-5p hsa-miR-548s hsa-miR-548t-5p hsa-miR-548w hsa-miR-548y hsa-miR-559 hsa-miR-5688 hsa-miR-5702 hsa-miR-588 hsa-miR-6080 hsa-miR-622 hsa-miR-6734-3p hsa-miR-6735-3p hsa-miR-6748-3p hsa-miR-6749-3p hsa-miR-675-5p hsa-miR-6752-3p hsa-miR-6784-3p hsa-miR-6795-3p hsa-miR-6801-3p hsa-miR-6810-3p
hsa-miR-6826-3p hsa-miR-6852-3p hsa-miR-6862-3p hsa-miR-6865-3p hsa-miR-6867-3p hsa-miR-6886-3p hsa-miR-6887-3p hsa-miR-6888-5p hsa-miR-6892-3p hsa-miR-7-1-3p hsa-miR-7-2-3p hsa-miR-7113-3p hsa-miR-7157-5p hsa-miR-769-3p hsa-miR-7844-5p hsa-miR-7848-3p hsa-miR-93-5p hsa-miR-937-5p hsa-miR-938
